microRNA set: dendrite morphogenesis (GO:0048813)
Species: Mus musculus
Database: miEAA, GO Annotations indirect mature

microRNAs (164):
mmu-let-7b-5p, mmu-miR-105, mmu-miR-1193-5p, mmu-miR-1195, mmu-miR-124-3p, mmu-miR-1258-5p, mmu-miR-125a-3p, mmu-miR-128-3p, mmu-miR-129-1-3p, mmu-miR-129-2-3p, mmu-miR-129-5p, mmu-miR-132-3p, mmu-miR-133a-3p, mmu-miR-134-5p, mmu-miR-136-5p, mmu-miR-140-5p, mmu-miR-141-3p, mmu-miR-141-5p, mmu-miR-143-3p, mmu-miR-145a-5p, mmu-miR-146a-5p, mmu-miR-146b-5p, mmu-miR-148a-3p, mmu-miR-148b-3p, mmu-miR-149-5p,
mmu-miR-150-5p, mmu-miR-152-3p, mmu-miR-155-5p, mmu-miR-15a-5p, mmu-miR-17-5p, mmu-miR-181a-5p, mmu-miR-183-5p, mmu-miR-1839-5p, mmu-miR-1896, mmu-miR-190a-5p, mmu-miR-1943-5p, mmu-miR-1955-3p, mmu-miR-1967, mmu-miR-1971, mmu-miR-1981-5p, mmu-miR-19b-3p, mmu-miR-1a-3p, mmu-miR-1b-5p, mmu-miR-200a-3p, mmu-miR-200b-3p, mmu-miR-200c-5p, mmu-miR-203-3p, mmu-miR-204-5p, mmu-miR-211-5p, mmu-miR-212-3p,
mmu-miR-2183, mmu-miR-223-3p, mmu-miR-24-3p, mmu-miR-26a-5p, mmu-miR-291a-3p, mmu-miR-294-3p, mmu-miR-295-3p, mmu-miR-297a-5p, mmu-miR-297b-3p, mmu-miR-298-5p, mmu-miR-29a-3p, mmu-miR-300-3p, mmu-miR-301b-3p, mmu-miR-302a-3p, mmu-miR-302b-3p, mmu-miR-302d-3p, mmu-miR-3059-5p, mmu-miR-3064-5p, mmu-miR-3067-5p, mmu-miR-3069-3p, mmu-miR-3069-5p, mmu-miR-3085-3p, mmu-miR-3089-5p, mmu-miR-3093-3p, mmu-miR-3093-5p,
mmu-miR-3095-3p, mmu-miR-30e-5p, mmu-miR-3105-3p, mmu-miR-3110-5p, mmu-miR-324-3p, mmu-miR-329-3p, mmu-miR-340-5p, mmu-miR-342-3p, mmu-miR-344d-3p, mmu-miR-344e-3p, mmu-miR-3470a, mmu-miR-3473b, mmu-miR-3473c, mmu-miR-34a-5p, mmu-miR-34b-5p, mmu-miR-34c-5p, mmu-miR-350-3p, mmu-miR-3572-3p, mmu-miR-362-3p, mmu-miR-362-5p, mmu-miR-363-5p, mmu-miR-365-3p, mmu-miR-375-3p, mmu-miR-377-3p, mmu-miR-379-5p,
mmu-miR-381-3p, mmu-miR-3970, mmu-miR-3971, mmu-miR-410-3p, mmu-miR-425-5p, mmu-miR-449a-5p, mmu-miR-449b, mmu-miR-449c-5p, mmu-miR-466a-3p, mmu-miR-466b-3p, mmu-miR-466c-3p, mmu-miR-466d-3p, mmu-miR-466d-5p, mmu-miR-466e-3p, mmu-miR-466f-3p, mmu-miR-466i-3p, mmu-miR-466i-5p, mmu-miR-466k, mmu-miR-466l-3p, mmu-miR-466l-5p, mmu-miR-466m-3p, mmu-miR-466n-3p, mmu-miR-466o-3p, mmu-miR-466p-3p, mmu-miR-466q,
mmu-miR-467f, mmu-miR-467g, mmu-miR-483-5p, mmu-miR-499-5p, mmu-miR-5101, mmu-miR-511-3p, mmu-miR-5125, mmu-miR-5127, mmu-miR-539-3p, mmu-miR-541-5p, mmu-miR-546, mmu-miR-5626-3p, mmu-miR-582-5p, mmu-miR-590-3p, mmu-miR-669b-5p, mmu-miR-669c-3p, mmu-miR-669c-5p, mmu-miR-669f-3p, mmu-miR-669m-3p, mmu-miR-669n, mmu-miR-672-3p, mmu-miR-672-5p, mmu-miR-686, mmu-miR-6998-3p, mmu-miR-7018-5p,
mmu-miR-7025-5p, mmu-miR-703, mmu-miR-709, mmu-miR-713, mmu-miR-7220-5p, mmu-miR-758-3p, mmu-miR-762, mmu-miR-7b-5p, mmu-miR-804, mmu-miR-875-3p, mmu-miR-876-3p, mmu-miR-879-5p, mmu-miR-9-5p, mmu-miR-96-5p
